Organism: Mus musculus
Source: Gene Ontology annotations
Aspect: biological process
Evidence codes: IEA electronic annotation; IGI genetic interaction; IMP mutant phenotype; ISO sequence orthology

Genes annotated directly (11):
- Acer1 (alkaline ceramidase 1): involved in, IMP PMID:27126290
- Ash1l (ASH1 like histone lysine methyltransferase): acts upstream of or within, IMP PMID:26333994
- Cbx7 (chromobox 7): acts upstream of or within, IMP PMID:23870131
- Ext1 (exostosin glycosyltransferase 1): acts upstream of or within, IMP (part of skin development) PMID:25053416
- Krt76 (keratin 76): acts upstream of or within, IMP PMID:24721909
- Rbpj (recombination signal binding protein for immunoglobulin kappa J region): acts upstream of or within, IMP (results in development of pilosebaceous gland) PMID:17079689
- Scd1 (stearoyl-Coenzyme A desaturase 1): involved in, IMP PMID:10854228
- Smad4 (SMAD family member 4): acts upstream of or within, IMP (results in development of sebaceous gland) PMID:18692037
- Tfap2c (transcription factor AP-2, gamma): acts upstream of or within, IGI with Tfap2a (results in development of pilosebaceous gland) PMID:18824566
- Wnt10a (WNT family member 10A): involved in, IEA; ISO
- Zdhhc21 (zinc finger, DHHC domain containing 21): acts upstream of or within, IMP PMID:19956733

Further genes annotated to more specific terms (3):
- Fa2h (fatty acid 2-hydroxylase)
- Gata6 (GATA binding protein 6)
- Gsdma3 (gasdermin A3)

GO term: sebaceous gland development
The process whose specific outcome is the progression of the sebaceous gland over time, from its formation to the mature structure.
Identifier: GO:0048733
Parent terms: is a gland development; part of skin development
Child terms with annotated genes: sebaceous gland cell differentiation (3); tarsal gland development (2)
